MP_ABNORMAL_PUBIS_MORPHOLOGY
Mus musculus, MSigDB 2026.2.Mm, Mammalian Phenotype Ontology

any structural anomaly of the forward portion of either of the hipbones, at the juncture forming the front arch of the pelvis

Exact source: MP:0004506

Members (20):
- Trp63 (transformation related protein 63)
- Lrrk1 (leucine-rich repeat kinase 1)
- Alx4 (aristaless-like homeobox 4)
- Runx2 (runt related transcription factor 2)
- Gsc (goosecoid homeobox)
- Gli3 (GLI-Kruppel family member GLI3)
- Arid4a (AT-rich interaction domain 4A)
- Kl (klotho)
- Rln1 (relaxin 1)
- Fgfr2 (fibroblast growth factor receptor 2)
- Smpd3 (sphingomyelin phosphodiesterase 3, neutral)
- Pitx1 (paired-like homeodomain transcription factor 1)
- Sox9 (SRY (sex determining region Y)-box 9)
- Bmper (BMP-binding endothelial regulator)
- Pdgfra (platelet derived growth factor receptor, alpha polypeptide)
- Col1a1 (collagen, type I, alpha 1)
- Pappa (pregnancy-associated plasma protein A)
- Eya1 (EYA transcriptional coactivator and phosphatase 1)
- Chst12 (carbohydrate sulfotransferase 12)
- Duox2 (dual oxidase 2)
